# LINC00487

Organism: Homo sapiens
Source: Enrichr library lncHUB lncRNA Co-Expression
Set type: genes whose expression correlates most with the named gene across public RNA-seq samples
Resource: https://amp.pharm.mssm.edu/lnchub/

Genes (100):
HCLS1 CD79B BATF LY9 NUGGC SHISAL2A CD72 CD40 NLRP4 MCOLN2 IL21R DNAJC5B TMED8 LAT2 VPREB3 CD86 NCF1 AIM2 SEPTIN1 GPR18 SIT1 SPMIP7 DTX1 SERPINA9 GNGT2
EBI3 CD48 GCSAM BFSP2 TLR9 IL12RB1 VAV1 IRAG2 MEF2B CD53 BORCS8-MEF2B ERFL CD80 POU2AF2 WAS RFTN1 OR8D4 TNFRSF13C FCER2 GRAP HMCES MAP4K1 CARMIL2 HMHB1 ZC3H12D
CD79A RASL11A ARHGAP25 TLR10 CORO1A TIPE2 CNR2 CD19 POU2AF1 CCDC54 SHISA8 TFEB IZUMO4 STAG3 HLA-DOB LYL1 SH2B2 FCRL3 CD27 ZPBP2 SCIMP CORO1B LTB SASH3 CXCR5
SP140 LIMD2 KBTBD8 IL40 SPATC1 ICAM3 IRF8 HCST PTPRCAP LIPI ELL3 CD22 LMO2 CD83 BLK LTA RASAL3 KLHL6 LY86 ISG20 PAX5 MS4A1 FERMT3 HVCN1 CD180
